Organism: Rattus norvegicus
Source: Reactome, Enrichment Map gene sets
Note: members projected from human orthologs

Genes (52):
Adrm1 Atm Ccna1 Ccna2 Ccne1 Ccne2 Cdk2 Cdkn1a Cdkn1b Cdkn1c Chek2 Cop1 Mdm2 Mdm4 Phf20 Psma1 Psma2 Psma3 Psma4 Psma5 Psma6 Psma7 Psmb1 Psmb2 Psmb3
Psmb4 Psmb5 Psmb6 Psmb6l1 Psmb7 Psmc1 Psmc2 Psmc3 Psmc4 Psmc5 Psmc6 Psmd1 Psmd11 Psmd12 Psmd13 Psmd14 Psmd2 Psmd3 Psmd6 Psmd7 Psmd8 Rps27a Tp53 Ubb Ubbl1
Ubc Zfp385a

Pathway: p53-Dependent G1 DNA Damage Response
Identifier: 10183731
